# mitochondrial membrane fission

Organism: Canis lupus familiaris
Source: Gene Ontology annotations
Aspect: biological process
Evidence codes: IEA electronic annotation

A process that is carried out at the cellular level which results in the separation of a single continuous mitochondrial membrane into two membranes and contributes to mitochondrial fission.

Genes annotated directly (1):
- SLC25A46 (solute carrier family 25 member 46): involved in, IEA

Identifier: GO:0090149
Synonyms: membrane fission involved in mitochondrial fission; mitochondrial membrane scission
Parent terms: is a membrane fission; part of mitochondrial fission
